LINC02912 (Homo sapiens): relations recorded in curated interaction databases

LINC02912 interacts with IMP4 (BioGRID) [PMID 33961781]; ISG20L2 (BioGRID) [PMID 33961781]; PCMTD1 (BioGRID) [PMID 33961781]; PCYT1A (BioGRID) [PMID 33961781]; RBMXL1 (BioGRID) [PMID 33961781]; SPATS2L (BioGRID) [PMID 33961781]; USP9Y (BioGRID) [PMID 33961781]; UTP18 (BioGRID) [PMID 33961781]; VIRMA (BioGRID) [PMID 29507755].